PMC7405053 F3
Homo sapiens, Enrichr library PFOCR Pathways 2023

Study: PMC7405053
Set type: genes read from a pathway figure of a published paper
Resource: https://pfocr.wikipathways.org/

Genes (17):
- STAT2 (signal transducer and activator of transcription 2)
- STAT1 (signal transducer and activator of transcription 1)
- IL22 (interleukin 22)
- TMPRSS2 (transmembrane serine protease 2)
- IL22B
- IFNG (interferon gamma)
- NLRP3 (NLR family pyrin domain containing 3)
- STAT3 (signal transducer and activator of transcription 3)
- IRF7 (interferon regulatory factor 7)
- CCL2 (C-C motif chemokine ligand 2)
- CD4 (CD4 molecule)
- CXCL1 (C-X-C motif chemokine ligand 1)
- TNF (tumor necrosis factor)
- MYD88 (MYD88 innate immune signal transduction adaptor)
- IRF3 (interferon regulatory factor 3)
- CCL12
- ACE2 (angiotensin converting enzyme 2)
